Organism: Homo sapiens
Source: miEAA, NPInter mature

microRNAs (35):
- hsa-miR-4267
- hsa-miR-608
- hsa-miR-4325
- hsa-miR-628-3p
- hsa-miR-2110
- hsa-miR-542-3p
- hsa-miR-199b-3p
- hsa-miR-1321
- hsa-miR-92a-2-5p
- hsa-miR-3141
- hsa-miR-610
- hsa-miR-491-3p
- hsa-miR-199a-3p
- hsa-miR-363-3p
- hsa-miR-569
- hsa-miR-369-3p
- hsa-miR-543
- hsa-miR-185-3p
- hsa-miR-377-3p
- hsa-miR-149-3p
- hsa-miR-760
- hsa-miR-3129-5p
- hsa-miR-3202
- hsa-miR-765
- hsa-miR-302c-3p
- hsa-miR-762
- hsa-miR-425-5p
- hsa-miR-1294
- hsa-miR-138-2-3p
- hsa-miR-3143
- hsa-miR-1207-3p
- hsa-miR-4271
- hsa-miR-93-3p
- hsa-miR-545-3p
- hsa-miR-4322

microRNA set: ZNF703
